Disease: Polymerase proofreading-related polyposis
Species: Homo sapiens
Database: Orphanet rare diseases and associated genes
Identifier: ORPHA:447877
Parent terms: is a Intestinal polyposis syndrome

Associated genes (2):
- POLD1 (DNA polymerase delta 1, catalytic subunit): disease-causing germline mutation(s), PMID:23263490
- POLE (DNA polymerase epsilon, catalytic subunit): disease-causing germline mutation(s), PMID:23263490
